# ckip1

Organism: Homo sapiens
Source: Harmonizome dataset GeneRIF Biological Term Annotations
Set type: biological term
Association: gene-biological term associations from literature-supported statements describing functions of genes
Measurement: association by literature curation

Genes (8):
- ATM (ATM serine/threonine kinase)
- CAPZA1 (capping actin protein of muscle Z-line subunit alpha 1)
- CARD11 (caspase recruitment domain family member 11)
- IFI35 (interferon induced protein 35)
- NMI (N-myc and STAT interactor)
- PLEKHO1 (pleckstrin homology domain containing O1)
- PSMC5 (proteasome 26S subunit, ATPase 5)
- SMURF1 (SMAD specific E3 ubiquitin protein ligase 1)
